abnormal astrocyte physiology
Mus musculus, Mouse Genome Informatics, Mammalian Phenotype annotations of single-gene genotypes

any functional anomaly of one of the large neuroglia cells of nervous tissue

Identifier: MP:0008916
Synonyms: abnormal astroglia physiology; abnormal astroglial cell physiology
Parent terms: is a abnormal glial cell physiology
Child terms with annotated genes: abnormal Bergmann glial cell physiology (1)

Genes whose perturbation gives this phenotype (22):
- Anxa7 (annexin A7): Anxa7<tm1Ngl>/Anxa7<tm1Ngl> PMID:14644162
- Apoe (apolipoprotein E): Apoe<tm1Unc>/Apoe<tm1Unc> PMID:10514484
- Aqp4 (aquaporin 4): Aqp4<tm1.1Lmno>/Aqp4<tm1.1Lmno> PMID:21187412
- Ccl3 (C-C motif chemokine ligand 3): Ccl3<tm1Unc>/Ccl3<tm1Unc> PMID:19729478
- Ccr5 (C-C motif chemokine receptor 5): Ccr5<tm1Kuz>/Ccr5<tm1Kuz> PMID:19729478
- Cntf (ciliary neurotrophic factor): Cntf<tm1Mpin>/Cntf<tm1Mpin> PMID:12843240
- Cp (ceruloplasmin): Cp<tm1Samd>/Cp<tm1Samd> PMID:12743117
- Dock10 (dedicator of cytokinesis 10): Dock10<tm1Thar>/Dock10<tm1Thar> PMID:32241915
- Drd2 (dopamine receptor D2): Drd2<tm1Low>/Drd2<tm1Low> PMID:23242137
- Eif2b5 (eukaryotic translation initiation factor 2B, subunit 5 epsilon): Eif2b5<tm1Itl>/Eif2b5<tm1Itl> PMID:23056417
- Fzd4 (frizzled class receptor 4): Fzd4<tm1Nat>/Fzd4<tm1Nat> PMID:11425903
- Grm3 (glutamate receptor, metabotropic 3): Grm3<tm1Vbn>/Grm3<tm1Vbn> PMID:24053122
- Hivep2 (human immunodeficiency virus type I enhancer binding protein 2): Hivep2<tm1Sis>/Hivep2<tm1Sis> PMID:23389689
- Megf10 (multiple EGF-like-domains 10): Megf10<tm1(KOMP)Vlcg>/Megf10<tm1(KOMP)Vlcg> PMID:27170117; Megf10<tm1(KOMP)Vlcg>/Megf10<+> PMID:27170117
- Mlc1 (megalencephalic leukoencephalopathy with subcortical cysts 1 homolog (human)): Mlc1<tm1.1Vdk>/Mlc1<tm1.1Vdk> PMID:25382142
- Ndrg2 (N-myc downstream regulated gene 2): Ndrg2<tm1.1Hori>/Ndrg2<tm1.1Hori> PMID:24697507
- Npc1 (NPC intracellular cholesterol transporter 1): Npc1<nmf164>/Npc1<nmf164> PMID:22048958
- Phyh (phytanoyl-CoA hydroxylase): Phyh<tm1Safe>/Phyh<tm1Safe> PMID:19004801
- Pla2g6 (phospholipase A2, group VI): Pla2g6<m1Sein>/Pla2g6<m1Sein> PMID:22442204; Pla2g6<m1J>/Pla2g6<m1J> PMID:22442204
- Plp1 (proteolipid protein (myelin) 1): Plp1<jp>/Y PMID:8269866
- Stip1 (stress-induced phosphoprotein 1): Stip1<tm1.2Mamp>/Stip1<+> PMID:23729591
- Tlr2 (toll-like receptor 2): Tlr2<tm1Aki>/Tlr2<tm1Aki> PMID:17355971

Further genes annotated to more specific terms (1):
Gpr37l1
